Organism: Homo sapiens
Source: ChEA3 tissue library, adipose
Content: genes co-expressed with the factor in samples of this tissue

Co-expressed genes (300):
RAB11FIP3, FZR1, ZNF282, CORO1B, CSNK1G2, SCYL1, EVI5L, CCDC102A, DAPK3, TAB1, DGCR2, CTB-50L17.10, KRABD3, OSBPL5, RABEP2, AXIN1, UPF1, MAP3K10, LRP10, NELFB, SNX8, ARHGEF18, BTBD2, RABL6, MIB2,
AP2A1, KEAP1, GNA11, ZBTB17, SGTA, GMEB2, PFKL, FAAP100, RNH1, LRRC45, EPN1, SCRIB, IFT140, MXD4, ZNF446, INPPL1, SH3GL1, NDOR1, TMEM250, ZDHHC1, TOM1, STRN4, PANK4, PIP5K1C, TRAF7,
UBXN6, JOSD2, DMPK, PGLS, LRSAM1, IRF2BP1, CNOT12, RHBDD3, ZC3H7B, SBF1, GALK1, SCAF1, TMEM115, KLHL17, EIF4G1, POLRMT, SLC38A10, PHRF1, FBF1, DVL1, TCF3, PPP6R1, MARK4, DCTN1, MLLT1,
SLC75A1, LMF2, HSPBP1, DDX54, E4F1, KATNB1, TRMT2A, PRKCSH, TTLL11, ATP13A2, SNAPC4, UBE2J2, SH3BP5L, SDF4, RABAC1, ZNF668, CTDP1, SLC39A13, TRMT61A, RNF40, MBD3, ARFRP1, ZNF707, ZNF598, CIAO3,
ARSA, ESS2, FKRP, GTF2F1, PPP1R3F, SYDE1, TOLLIP, MPG, NR1H2, CAPN10, MAN1B1, TMEM161A, COMT, FUZ, YIPF2, CLCN7, KDM4B, ZNF579, ZNF768, CACTIN, CAVIN3, TMEM129, PPP1R37, COPE, TBL3,
MAP2K2, INTS1, CUEDC1, LRFN4, CTBP1, CPTP, MFGE8, FAM234A, PPP1R26, SELENOM, RP11-958N24.1, GAK, PTDSS2, DYRK1B, WIZ, TSC22D4, SIRT6, LZTR1, MGAT4B, LSM14B, MAPKAPK2, RTKN, ZFPM1, FKBP8, ATP13A1,
APBA3, ABHD16B, HMG20B, CHMP1A, DBN1, CEP170B, NTHL1, MEX3D, NSMF, AP3D1, CDC42EP5, HAGHL, DMWD, MYPOP, SZRD1, RFNG, ZNF628, FAM53A, GNB2, IDUA, PPAN, LEMD2, NOC4L, PIGQ, TSC2,
RBM42, ZNRD2, MED24, TEKTIP1, RANBP3, INTS11, NECTIN2, ALDH16A1, MEGF8, RFX1, BAD, ABL1, RAVER1, IRAK1, ADAMTS13, MTSS2, SCAMP4, STK11, SGSM3, DEAF1, FBLN2, RNF126, HCFC1R1, CEP131, TAX1BP3,
DHX37, ABHD17A, ZDHHC8, SLC22A17, PUSL1, PLCD3, AP5Z1, RRBP1, RTN2, TRIP6, CYTH3, SMPD1, RAB3IL1, ACOX3, ALG12, CCDC22, PROSER2, HGS, TM9SF1, GPAA1, SSBP4, SPRN, GPSM1, CAPN1, PLXNB2,
EVC2, CENPB, MEIS3, ZGPAT, EVA1B, TRIM11, FLYWCH1, SCAP, LMF1, ZNF512B, PTOV1, UBALD1, LONP1, MLST8, DOHH, DDA1, LZTS2, OGFR, SPHK2, LRWD1, ARHGDIA, PPP2R1A, ARFGAP1, NCOR2, MICALL2,
SLC49A3, TMEM240, HOMER3, ZNF408, ZNF787, NDST1, HPS1, DNAJC5, WDR24, HDAC10, PIAS4, MAN2B2, MED25, RPS6KA2, FLII, CHERP, MXRA8, BSG, A4GALT, PLCB3, GTF3C1, NAGLU, TBC1D10A, ZFPL1, SEPTIN5,
BCAR1, TIGD5, PEX11G, AP2A2, LLGL1, CCDC124, EFEMP2, PPP1R12C, PGAP6, ADM, RHOT2, AJM1, U2AF2, SSR4P1, TGFB1I1, TM9SF4, CDC42EP1, SLC12A4, STK11IP, CLTB, LRRC14, TRIM28, PKD1, APC2, CBX6

Transcription factor: ZBTB47 (zinc finger and BTB domain containing 47)
